Organism: Homo sapiens
Source: ChEA3 tissue library, other lower GI
Content: genes co-expressed with the factor in samples of this tissue

Co-expressed genes (300):
DLST, RAF1, HDGF, CTSZ, BCL2L2, TRPC4AP, MFN2, UQCRC2, SENP3, SEC24C, KHNYN, SDHA, RIPK1, DHX38, HNRNPL, PRKCD, IST1, MGAT4B, MAN2C1, HNRNPUL2-BSCL2, SEPTIN8, DCAF8, DDX23, MDH1, ILRUN,
USP19, NOP9, AFG3L2, ARHGEF11, NAXD, MAU2, PYGO2, DENND1C, PARP12, UQCRFS1, MTFR1L, GTPBP2, XPNPEP1, APH1A, GNB1, CALCOCO1, CHMP4B, UBE2Q1, KLF13, MUS81, POLG, MKRN1, ENTPD6, CHTF8, CERK,
GRAMD4, WDR1, SLC25A3, MBD1, CAT, HCG4P11, ISY1-RAB43, TRAPPC14, STAT6, GHITM, HNRNPF, SMG5, FLII, ISCU, SUN1, DGKZ, YWHAH, LPIN2, SETD3, ITPR3, MINK1, KCTD5, ADD1, OSBP, CDK5RAP3,
TSNARE1, SREBF1, ARAP1, PEX5, MYO18A, GBA2, RNF19B, UBASH3A, MYO15B, SDHD, SLC25A5, ALAS1, CPSF7, CMTR1, PGM1, ATP5F1A, SRSF9, ARHGEF1, PAN2, PPP4R1, CYTH3, BTN2A1, MTMR4, EHBP1L1, PPIF,
ALDH9A1, RP11-343C2.11, STAT5B, ADAR, HECTD3, MADD, ATP5F1B, DAZAP2, COPA, CYFIP1, OGDH, CTDSP2, TENT4A, KIFC3, BECN1, TMEM150B, ZNF511-PRAP1, AKAP8L, PI4KA, QRICH1, DHX16, SDHB, ADIPOR2, GCN1, PLCB3,
TRANK1, SRC, NADSYN1, RPS6KA1, ZDHHC3, BLTP2, RP11-514P8.6, ZNF384, KHK, AKAP17A, WWP2, CASC3, ZC3H7B, BRD1, DOT1L, LASP1, MAST2, CNOT12, KDM5C, TXNDC5, TRIM26, PFKFB4, GUCD1, CBX7, DIDO1,
ARPC2, PRAP1, EIF2AK1, ZBTB7B, CTNND1, CAP1, HIBADH, CARD10, TOMM40L, UBA7, EXT2, GRK2, ASXL1, WDR6, RUSF1, REPIN1, DGKQ, CDK9, PCK2, FBXO7, TMEM248, VILL, ENGASE, EPS8L3, ACSS2,
PPP1R14D, EEF2, CGN, PARP10, ZZEF1, NBR1, ANAPC2, AMFR, VAV2, NGEF, HIRA, NCSTN, MYO1A, ANO9, TRIM15, DOK4, VDAC1, ALS2CL, YKT6, FABP1, RAPGEFL1, MISP, LMTK1, FBP1, GNG13,
MICAL1, WASH5P, CREB3L3, CTTN, MCM3AP, DDX42, GPRIN2, GMIP, PTPRH, CTC-435M10.3, GRB2, SNX1, TMEM253, ALDH3A2, PRAG1, DQX1, TMEM82, SEL1L3, UNC13B, PPP2R5D, ARHGEF7, LENG8, DHRS11, TAOK2, LDB1,
SIRPG, ARRB2, ACY3, CEP170B, CRYL1, TSPAN17, PLCG1, PLEKHA7, MYO1D, SEPHS2, NHSL3, TTC7A, SCAMP5, TRPC2, CDC42BPG, C1orf115, MICALL2, TRIM21, PCYT1A, LGALS4, ERICH4, GRB10, ALDH1A1, COPG1, CHP2,
ACLY, NPIPA1, NR1I2, RASL11A, CRAT, TSC22D1, TMBIM6, PBX2, PRPF8, CTNNA1, CUL4A, SLC39A7, TJP2, KIFC2, TATDN2, ATXN2L, TMEM164, VEGFA, NHERF4, MYL12B, ETS2, CYP27A1, MTA2, SLC25A20, SENP3-EIF4A1,
DDB1, CCAR2, MAPKAPK2, TMEM183A, APPL2, VPS26C, STAT2, MIB2, NCOA4, MLXIPL, GSR, PARP4, CDHR2, ACAD11, EIF4EBP2, RMDN3, BAK1, NBEAL2, RPA1, PTK2B, TRIM14, HADHA, PTPRCAP, MTMR11, RGP1

Transcription factor: USF1 (upstream transcription factor 1)
